# TG(18:0/18:3(9Z,12Z,15Z)/20:1(11Z))

Organism: Homo sapiens
Source: Harmonizome dataset HMDB Metabolites of Enzymes
Set type: metabolite
Association: protein-metabolite associations by manual literature curation
Measurement: association by literature curation

Genes (34):
- APOA1 (apolipoprotein A1)
- APOA4 (apolipoprotein A4)
- APOA5 (apolipoprotein A5)
- APOB (apolipoprotein B)
- APOC3 (apolipoprotein C3)
- APOE (apolipoprotein E)
- CD36 (CD36 molecule (CD36 blood group))
- CEL (carboxyl ester lipase)
- CES1 (carboxylesterase 1)
- CETP (cholesteryl ester transfer protein)
- CPT1A (carnitine palmitoyltransferase 1A)
- CPT1B (carnitine palmitoyltransferase 1B)
- CPT2 (carnitine palmitoyltransferase 2)
- DGAT1 (diacylglycerol O-acyltransferase 1)
- DGAT2 (diacylglycerol O-acyltransferase 2)
- LIPA (lipase A, lysosomal acid type)
- LIPC (lipase C, hepatic type)
- LIPE (lipase E, hormone sensitive type)
- LIPF (lipase F, gastric type)
- LIPG (lipase G, endothelial type)
- LPL (lipoprotein lipase)
- MGLL (monoglyceride lipase)
- MOGAT1 (monoacylglycerol O-acyltransferase 1)
- MOGAT2 (monoacylglycerol O-acyltransferase 2)
- MOGAT3 (monoacylglycerol O-acyltransferase 3)
- MTTP (microsomal triglyceride transfer protein)
- P4HB (prolyl 4-hydroxylase subunit beta)
- PLB1 (phospholipase B1)
- PNLIP (pancreatic lipase)
- PNLIPRP1 (pancreatic lipase related protein 1)
- PNLIPRP2 (pancreatic lipase related protein 2 (gene/pseudogene))
- PNPLA3 (patatin like domain 3, 1-acylglycerol-3-phosphate O-acyltransferase)
- PNPLA4 (patatin like domain 4, phospholipase and triacylglycerol lipase)
- SLC27A1 (solute carrier family 27 member 1)

Link: http://www.hmdb.ca/metabolites/HMDB45297
